lipoprotein localization to membrane
Rattus norvegicus, Gene Ontology annotations

A process in which a lipoprotein is transported to, or maintained in, a specific location in a membrane.

Identifier: GO:0044873
Parent terms: is a lipoprotein localization; is a localization within membrane
Aspect: biological process
Evidence codes: ISO sequence orthology

Genes annotated directly (1):
- Zdhhc3 (zDHHC palmitoyltransferase 3): involved in, ISO
